Structure: muscle cell of ventral transverse muscle 1
Species: Drosophila melanogaster
Database: Alliance of Genome Resources curated wild-type expression
Description: Any muscle cell (FBbt:00005074) that is part of some ventral transverse muscle 1 (FBbt:00059147).
Identifier: FBbt:00110280
Synonyms: VT1 muscle cell
Parent terms: is a ventral transverse muscle cell; is a larval external muscle cell; part of ventral transverse muscle 1
Child terms with annotated genes: muscle cell of A2-7 ventral transverse muscle 1 (4); muscle cell of abdominal 8 ventral transverse muscle 1 (1)

Genes expressed here (4):
- Pax (Paxillin): (embryonic stage 15, RNA in situ) PMID:20708593
- org-1 (optomotor-blind-related-gene-1): (embryonic stage 14, immunohistochemistry) PMID:22318630; (embryonic stage 14, in situ reporter) PMID:22318630
- mspo (M-spondin): (embryonic stage 15, RNA in situ) PMID:20708593
- slou (slouch): (embryonic stage 15, in situ reporter) PMID:20708593; (embryonic stage 14, immunohistochemistry) PMID:8049469

Further genes annotated to more specific terms (3):
bon htl kn
